# TNFAIP3 (TNF alpha induced protein 3)

Organism: Homo sapiens
Source: TFLink, small- and large-scale evidence

Targets (5):
- JUN (Jun proto-oncogene, AP-1 transcription factor subunit)
- SATB1 (SATB homeobox 1)
- IRF7 (interferon regulatory factor 7)
- RELA (RELA proto-oncogene, NF-kB subunit)
- NFKB1 (nuclear factor kappa B subunit 1)
